Organism: Homo sapiens
Source: ChEA3 tissue library, other lower GI
Content: genes co-expressed with the factor in samples of this tissue

Co-expressed genes (300):
CPSF6, FUBP1, CASD1, INTS6L, XPO1, TIA1, ZDHHC17, NUDT21, ZNF334, ZNF300, SLC25A36, TOP2B, EPM2AIP1, SRSF10, HECTD2, RBM26, SMARCAD1, RAD21, CCDC14, ZNF354C, HLTF, NHLRC3, SRSF1, SMARCA5, MBTD1,
BCLAF1, CMTR2, DDX17, FIGNL1, DCAF16, MIB1, SLC25A40, TMEM168, ARL5B, AGL, HMGN1, FAR1, SMAD4, LEMD3, EIF3E, ZNF24, PTAR1, FANCL, ZNF84, ZFP62, FBXO3, FAM111A, HS2ST1, TMPO, MTX3,
RCBTB2, CGGBP1, NUP54, WSB1, SF3B1, SPAST, INPP5F, GABPA, THOC1, DNA2, ZNF12, IMPACT, ELMOD2, ZNF117, UBA5, LANCL1, MATR3, FBXO11, PLK4, SP3, HP1BP3, ZBTB41, DCLRE1A, SFPQ, DMTF1,
USP1, MSH2, G2E3, NADK2, SAMTOR, G3BP1, AZIN1, PTBP2, NHLRC2, TRAPPC13, DZIP3, FMR1, YTHDC2, SPRED1, PHF10, SEPTIN7, ZNF181, UBA6, TTC14, GPBP1, IREB2, STT3B, NFYB, ZC3H11A, IQCB1,
CREBZF, PAXBP1, UBE3A, CHML, ZNF146, SRP9, RFX3, CNOT6, BRWD3, NAP1L3, PUM2, ZNF770, ZNF367, ADAM22, PSIP1, ZNF780B, AGPS, RBBP4, DCUN1D4, ZNF732, HNRNPK, RCHY1, TARBP1, ZMYND11, ZFP1,
RCOR3, SMAD5, NEMP1, RBAK, BMI1, MYEF2, PDIK1L, RBM27, DPY19L3, B3GALNT1, SPIN1, C18orf54, FAM76B, C2CD5, GOPC, MARCHF7, RALGPS2, NEDD1, TMEM123, ZNF207, PPP4R3B, EFCAB7, FNBP1L, POLI, PAIP1,
STAG2, NDC1, ZBTB44, PRPF39, CAND1, LIN9, FGFR1OP2, TASOR, IFT80, PCMTD2, WDR36, GEN1, ZBTB26, EML5, KIF11, FAM13B, SOS1, ATF2, RMP64, ZNF326, PNRC2, APPL1, ZNF510, ZNF33A, CCNJ,
CEP85L, ZBTB33, ZNF92, TMEM106B, HDAC2, TRIM23, TOPBP1, CENPI, SNX13, DEK, TIGD7, RBBP9, IPO7, RNF138, PGAP1, SLC25A46, DIPK2A, GNPDA2, ZMYM1, CPNE3, NAA30, CAPN7, CNOT7, ZNF33B, GPAM,
DCUN1D1, SENP6, FAM8A1, PPIP5K2, MANEA, SLC30A9, SPIN3, NFYA, SMIM13, USP33, MSL2, HAUS6, DCAF17, TIAL1, ZRANB2, GXYLT1, TCERG1, PRKD3, HNRNPU, BRIP1, TAS2R20, AP1S2, UBXN7, CCNA2, LRRC40,
BIRC2, ABCA11P, ASF1A, LSAMP, TBL1XR1, MSANTD3-TMEFF1, TAF5, ALG10B, PJA2, DDHD2, POLR2B, VPS54, HFM1, TENT2, ZMYM2, CLK4, CHIC1, RNF139, HNRNPLL, BRAF, DCP2, PAN3, TTK, MIER3, RANBP6,
SMARCA1, MYSM1, KCNA2, SMC6, GPR180, ZNF180, SNX14, SYCP2, ARL15, MAP3K7, RPE, SMC3, PHF6, OGT, ZNF184, KIF20B, LNPEP, DHX15, KNL1, RAP2A, XPO4, CRISPLD1, CRBN, RPRD1A, ZBTB11,
TFAM, PCMTD1, INTS2, CARF, FAM117B, GAS2L3, OXR1, MED23, YES1, TNPO1, ZNF594, POT1, ZNF17, FRS2, TRUB1, QKI, B3GLCT, SYNCRIP, ZNF655, RB1, LRRCC1, DCK, LTN1, ETAA1, LZTFL1

Transcription factor: ZNF711 (ZFX family zinc finger ZNF711)
